hemangioma
Mus musculus, Alliance of Genome Resources disease annotations

A cardiovascular organ benign neoplasm that has material basis in endothelial cells that line blood vessels and is characterized by increased number of normal or abnormal vessels filled with blood.

Identifier: DOID:255
Synonyms: angioma; chorangioma; chorangiomas; hemangiomas
Parent terms: is a cell type benign neoplasm; is a cardiovascular organ benign neoplasm; is a Vascular Tissue Neoplasms
Child terms with annotated genes: Cowden syndrome 1 (1); Sturge-Weber syndrome (4); arteriovenous malformation (36); capillary hemangioma (17); skin hemangioma (1); cavernous hemangioma (19); central nervous system hemangioma (19); hemangioblastoma (10)
Evidence codes: IEA electronic annotation

Associated genes (2):
- Mmp2 (matrix metallopeptidase 2): marker via orthology, IEA based on MMP2 (Hsa)
- Slc2a1 (solute carrier family 2 (facilitated glucose transporter), member 1): marker via orthology, IEA based on SLC2A1 (Hsa)

Further genes annotated to more specific terms (66):
Ace, Ackr1, Acvrl1, Angpt2, Antxr1, Arrb1, Arrb2, Ccm2, Ccn1, Ccnd1, Cdc42, Cdc42bpa, Cdc42bpb, Cdc42bpg, Col1a1, Cxcr4, Des, Dll4, Eif2ak4, Eng, Epas1, Fgf2, Flt1, Flt4, Fn1,
Glmn, Gnaq, Hey1, Hif1a, Il6, Kdr, Kras, Krit1, Lemd3, Map2, Map3k3, Mir10a, Mir193a, Mir210, Mir214, Mir34a, Mir486, Mmp3, Mmp9, Naga, Nos3, Notch4, Pdcd10, Pik3ca, Pitpnm3,
Pon1, Pten, Ptgis, Rasa1, Rbp4, Rnf213, Sars1, Slc18a1, Smad9, Stk24, Stk25, Stk26, Tek, Timp4, Vegfa, Vhl
